Organism: Aspergillus nidulans FGSC A4
Source: Gene Ontology annotations
Aspect: biological process
Evidence codes: IBA biological aspect of ancestor; IEA electronic annotation

Genes annotated directly (1):
- cnaB (calcineurin regulatory subunit B): involved in, IEA

Genes annotated directly: involved in, IBA (4):
ANIA_03036, ANIA_07030, ANIA_07093, ANIA_08710

Further genes annotated to more specific terms (12):
ANIA_01771, ANIA_02269, ANIA_03424, ANIA_04685, ANIA_05686, ANIA_06323, get3, klpA, mpkB, pfy1, ppgA, preA

GO term: conjugation with cellular fusion
A conjugation process that results in the union of cellular and genetic information from compatible mating types. An example of this process is found in Saccharomyces cerevisiae.
Identifier: GO:0000747
Parent terms: is a sexual reproduction
Child terms with annotated genes: karyogamy involved in conjugation with cellular fusion (3); nuclear migration involved in conjugation with cellular fusion (2); cytogamy (3); pheromone response MAPK cascade (5)
